Organism: Homo sapiens
Source: Harmonizome
Sets of genes/proteins extracted from pathway figures in research publications using optical character recognition, updated for 2024

## PMC11077380__F2
Mechanism diagram illustrates the crosstalk between Se-AA metabolism and various cell types in the TME (Pathway Figure Optical Character Recognition, )
Genes: FAS, GPX1, GPX3, HLA-E

## PMC2642591__F1
Retinoic acid dependent regulation of immune responses by dendritic cells and macrophages (Pathway Figure Optical Character Recognition, )
Genes: ADH4, ADH5, ALDH1A1, APC, CCR9, FOXP3

## PMC1890373__F2
Molecular system bioenergetics: regulation of substrate supply in response to heart energy demands (Pathway Figure Optical Character Recognition, )
Genes: ACY1, ATR, CD36, CKM, GAPDH

## PMC2553712__F1
Design, Synthesis and Characterization of A Potent, Non-Peptide, Cell-Permeable, Bivalent Smac Mimetic that Concurrently Targets both the BIR2 and BIR3 Domains in XIAP (Pathway Figure Optical Character Recognition, )
Genes: APAF1, FADD, TNF, XIAP

## PMC2258669__F3
Enzymatic reactions and assays (Pathway Figure Optical Character Recognition, )
Genes: CP, GAPDH, GK2, HPR

## PMC3129504__F2
Ras/Raf/mitogen-activated protein kinase pathway (Pathway Figure Optical Character Recognition, )
Genes: BRAF, EGF, EGFR, GRB2, RALGDS

## PMC3248767__F2
Bevacizumab Treatment for Advanced Breast Cancer (Pathway Figure Optical Character Recognition, )
Genes: EGF, HGF, PDGFB, TGFA

## PMC2100073__F6
Filamentation signaling pathway recovered completely (Pathway Figure Optical Character Recognition, )
Genes: CDC42, CDC7, CDH1, FAR1

## PMC3195192__F2
VEGF-VEGFR signaling in lymphangiogenesis (Pathway Figure Optical Character Recognition, )
Genes: VEGFA, VEGFC, VEGFD

## PMC10743075__F9
N-3-PUFAs decreased mRNA expression of key enzymes of fatty acid biosynthetic pathway (Pathway Figure Optical Character Recognition, )
Genes: FASN, FES, FH, HEXA, TRA

## PMC2965566__F2
Transcriptional control of invariant NKT cell development (Pathway Figure Optical Character Recognition, )
Genes: BCL10, CD4, DOK1, DOK2, FYN, ZAP70

## PMC10647767__F6
Developments in Genetics: Better Management of Ovarian Cancer Patients (Pathway Figure Optical Character Recognition, )
Genes: HGF, MTOR, STAT3

## PMC2374589__F1
Programmed cell death can be executed via extrinsic and intrinsic pathways depending on the stimulus leading to apoptosis (Pathway Figure Optical Character Recognition, )
Genes: BID, DIABLO, ENDOG, HTRA2

## PMC10671302__F4
Roles and Future Perspectives of Chitinase 3-like 1 in Macrophage Polarization and the Development of Diseases (Pathway Figure Optical Character Recognition, )
Genes: CD44, CHI3L1, STAT6, VEGFA

## PMC3107984__F3
Genetic analysis of biological pathway data through genomic randomization (Pathway Figure Optical Character Recognition, )
Genes: BDH1, BDH2, HMGCL, OXCT1

## PMC3137255__F2
A simplified model for Hh signaling in mammalian cells (Pathway Figure Optical Character Recognition, )
Genes: BOC, GLI2, KIF7, SMO, SUFU

## PMC3109408__F2
Simplified diagram of Kynurenine pathway: during neuroinflammation, 95% of the dietary tryptophan is metabolized along the KP within the brain (Pathway Figure Optical Character Recognition, )
Genes: ACMSD, KMO, QPRT

## PMC10967436__F7
ROS modulation of the Keap1-Nrf2-ARE signaling pathway (Pathway Figure Optical Character Recognition, )
Genes: KEAP1, MAF, NQO1

## PMC2662580__F1
Wnt therapy for bone loss: golden goose or Trojan horse? (Pathway Figure Optical Character Recognition, )
Genes: APC, CCND1, CTNNB1, WIF1, WNT1

## PMC2677752__F1
Brain arteriovenous malformation biology relevant to hemorrhage and implication for therapeutic development (Pathway Figure Optical Character Recognition, )
Genes: ENG, HOXA5, IL16

## PMC11043956__F7
SSYYJN ameliorates CKD-induced muscle atrophy by inhibiting ferroptosis in tibialis anterior muscle cell via HIF-1A/SLC7A11 pathway (Pathway Figure Optical Character Recognition, )
Genes: GPX4, SLC3A2, SLC7A11

## PMC10384750__F3
Exploring the mTOR Signalling Pathway and Its Inhibitory Scope in Cancer (Pathway Figure Optical Character Recognition, )
Genes: IRS1, PDK1, PTEN, RHEB, TSC1, TSC2

## PMC155638__F3
Hypoxic activation of apoptosis pathways (Pathway Figure Optical Character Recognition, )
Genes: APAF1, BAD, HIF1A, PTEN

## PMC3104724__F2
This figure outlines the role of KLF10 protein as a target and as a regulator of the TGFBeta-Smad 2,3 signaling pathway (Pathway Figure Optical Character Recognition, )
Genes: KLF10, SMAD2, SMAD3, SMAD4, SMAD7

## PMC11351910__F6
TGFB signaling pathway and miRNAs in pancreatic cancer (Pathway Figure Optical Character Recognition, )
Genes: SMAD2, SMAD4, SMURF2

## PMC2106369__F1
Schematic overview of the RANK-NFKB signalling pathway (Pathway Figure Optical Character Recognition, )
Genes: TAB1, TAB2, TRAF6, VCP

## PMC11033433__F6
Research progress on radiation resistance of cervical cancer (Pathway Figure Optical Character Recognition, )
Genes: HDAC1, MMP2, MMP7

## PMC3145778__F9
Redox-Induced Src Kinase and Caveolin-1 Signaling in TGFB1-Initiated SMAD2/3 Activation and PAI-1 Expression. (Pathway Figure Optical Character Recognition, )
Genes: EGFR, PPM1A, RHO

## PMC1896004__F4
Signaling pathways downstream of the Toll/TLRs (Pathway Figure Optical Character Recognition, )
Genes: ECSIT, MKKS, MYD88, TRAF6

## PMC10879531__F6
Mechanism of action of Gal-3 in the A-ED through the TLR4/MyD88/NFKB pathway (Pathway Figure Optical Character Recognition, )
Genes: MYD88, TLR4, TNF


Collection: PFOCR Pathway Figure Associations 2024
